Organism: Mus musculus
Source: miEAA, GO Annotations indirect mature

microRNAs (4):
- mmu-miR-181a-5p
- mmu-miR-15a-5p
- mmu-miR-301b-3p
- mmu-miR-362-5p

microRNA set: posterior midgut development (GO:0007497)
